Young Onset Parkinson Disease
Homo sapiens, Harmonizome dataset DisGeNET Gene-Disease Associations

Link: https://www.disgenet.org/browser/0/1/0/C4275179
Set type: disease
Association: gene-disease associations curated from genetic association studies
Measurement: genetic association by data aggregation from genome-wide association and other genetic association studies

Genes (51):
APOE, ATP13A2, BAG5, C1orf52, CBLL2, CDNF, CIT, CYP2D6, DGCR8, DNAJC6, DRD3, EN2, FBXO7, FKBP5, GABPA, GATA2, GBA1, GCH1, HS1BP3, HSPA4, IL1A, LGALS4, LRRC4, LRRK2, MAOB,
MCU, MICU1, MICU2, MUL1, NAT2, NFE2L2, NIF3L1, OMA1, PARK7, PINK1, PITX3, PLA2G6, PODXL, PRKN, PTEN, RAB39B, SLC18A2, SLC6A3, SNCA, SNCB, SNCG, SYNJ1, TMEM230, TOR1A, TRAP1,
VPS13C
